# Mature pancreatic acinar cell, Pancreas, Ductal adenocarcinoma

Organism: Mus musculus
Source: CellMarker 2.0
Tissue: Pancreas
Condition: Ductal adenocarcinoma

Marker genes (1):
- Amylase: experiment (PMID 31582374)

Papers: ID1 Mediates Escape from TGFβ Tumor Suppression in Pancreatic Cancer. Cancer discovery 2019 (PMID 31582374)
